positive regulation of the force of heart contraction by epinephrine-norepinephrine
Mus musculus, Gene Ontology annotations

Any process that increases the force with which the cardiac muscles of the heart pump blood through the circulatory system as a result of the presence of epinephrine or norepinephrine in the bloodstream or released from the nerve endings.

Identifier: GO:0001997
Synonyms: increased force of heart contraction by adrenaline-noradrenaline; increased force of heart contraction by epinephrine-norepinephrine; increased strength of cardiac contraction by epinephrine-norepinephrine
Parent terms: is a positive regulation of the force of heart contraction by chemical signal; part of positive regulation of blood pressure by epinephrine-norepinephrine
Child terms with annotated genes: positive regulation of the force of heart contraction by epinephrine (1); positive regulation of the force of heart contraction by norepinephrine (1)
Aspect: biological process
Evidence codes: IDA direct assay; IEA electronic annotation; IGI genetic interaction; IMP mutant phenotype

Genes annotated directly (3):
- Adra1a (adrenergic receptor, alpha 1a): acts upstream of or within, IGI with Adra1b PMID:12595294 | involved in, IEA
- Adrb1 (adrenergic receptor, beta 1): acts upstream of or within, IDA PMID:7761854; IMP PMID:8693001
- Adra1b (adrenergic receptor, alpha 1b): acts upstream of or within, IGI with Adra1a PMID:12595294 | involved in, IEA

Further genes annotated to more specific terms (1):
Adrb2
